Organism: Homo sapiens
Source: Enrichr library DepMap WG CRISPR Screens Broad CellLines 2019
Set type: genes whose CRISPR knockout reduces the fitness of a cancer cell line
Resource: https://depmap.org/

Genes (384):
ABCB10, ACD, ACTG1, ADAR, ADAT3, ADSS2, AMD1, ANKRD11, APC, API5, ARF6, ARHGAP11B, ARHGAP29, ARHGEF7, ARMC5, ARMC6, ARPC2, ASF1A, ASH1L, ASS1, ATG9A, ATP2C1, ATP5F1A, ATP5PB, ATP6V0D1,
ATXN7L3, BEND3, BET1, BIRC2, BLTP2, BORCS8, BRAT1, BRD8, BRIP1, BRPF1, BTAF1, BTBD9, C8orf33, CA5A, CAMLG, CARS2, CASC3, CBLN1, CCDC12, CCDC144A, CCDC74B, CCP110, CDCA3, CDK2AP2, CDK4,
CELF1, CENPP, CEP152, CEP68, CHTF18, CIP2A, CIT, CLCC1, CLPS, CLUH, CMIP, COX10, COX6A1, COX6B1, CPAMD8, CPAP, CPNE6, CPT1A, CRAMP1, CS, CTBP2, CTDNEP1, CWC25, CYB5R4, DAZAP1,
DCPS, DDN, DDX19B, DDX28, DDX39B, DHX38, DLD, DLST, DNAAF5, DNMT1, DPH1, DPH2, DPPA2, DPPA5, DPY30, DROSHA, DSCC1, DTX2, EAF1, EFR3A, EGLN2, EIF4EBP1, EIF5AL1, ELAVL1, ELOF1,
ELOVL1, EMC6, EML2-AS1, ENY2, EPC2, ERBB2, ETAA1, FAAP100, FAAP20, FAAP24, FAM120A2P, FAM86C1P, FANCA, FANCC, FANCE, FANCF, FANCG, FANCI, FANCL, FANCM, FBXW11, FCHO2, FDFT1, FDX1, FDX2,
FGD5, FIS1, FLII, FMO1, FRG1, FUBP1, FUS, FZR1, GAB2, GADD45GIP1, GATAD2A, GGT1, GNG3, GNPNAT1, GOLGA8M, GOLGA8R, GPI, GPR137C, GPX2, GSTA2, GTF2H2, GTF2I, GTF3C3, GTPBP1, H1-4,
H2AC14, H2AC18, H2BC10, H2BC15, H2BC3, H4C12, HCRTR1, HELQ, HES7, HK2, HMCES, HSP90AB1, IGSF3, ILK, INTS12, IPPK, JHY, KCTD10, KHSRP, KIAA1143, KIDINS220, KIF22, KIF27, KLF7, KNTC1,
KRT17, KRT18, KRTAP4-7, KRTAP5-9, LATS2, LCMT1, LIAS, LIG1, LIG3, LIMS1, LIN52, LRP1B, LTB4R2, LTBP3, MAEA, MAPKAP1, MAPRE1, MAST3, MATR3, MCM10, MCPH1, MCRS1, MDC1, MEAF6, MECOM,
MED31, MIIP, MINDY2, MITD1, MOK, MON2, MPI, MRM2, MRPL22, MRPL23, MRPL24, MRPS2, MSRB1, MT2A, MTRF1L, MTRNR2L1, MXRA7, NAGLU, NAMPT, NCOA4, NCOA5, NF2, NFATC2IP, NFIB, NME6,
NMNAT1, NPIPA5, NPIPB5, NSD1, NSRP1, NSUN4, NUP42, NUP50, NXT1, ODAD1, OGA, OGDH, OPA1, OR1E2, OR2A1, OR4N2, PABIR1, PALB2, PALM3, PAQR3, PARD6B, PAX8, PCDHA4, PCM1, PCNP,
PDCL, PEF1, PGM3, PI4KB, PIGH, PIK3CA, PIP5K1A, PITRM1, PLGLB2, PMM2, POC1A, POLE3, POLE4, POLQ, POLR2M, PPCDC, PRAMEF5, PRCC, PRDX1, PRPF39, PRX, PSMF1, PSPC1, PTAR1, PUM1,
PXN, RAB10, RAC3, RAD1, RAD18, RAD51B, RANBP1, RANBP3, RBM18, RBM27, RBM4, RBM5, RBX1, REXO2, RFWD3, RGPD2, RHEB, RHNO1, RIF1, RMI2, RNASEH2A, RNF103, RPIA, RPL26L1, SAMD4A,
SAP130, SCAF4, SCNM1, SDHAF1, SEPTIN2, SLBP, SLC25A28, SLC2A1, SLC4A5, SMARCA4, SMUG1, SNRPA, SNRPB2, SPICE1, SPTLC2, SPTSSA, SRRD, SSB, ST20, STAMBP, STRA13, SUB1, SUPT3H, SUPT7L, SUZ12,
SYT5, TADA1, TAF1A, TAF6L, TBP, TEPSIN, TFB1M, TIPRL, TMED10, TMEM165, TMEM167A, TMEM208, TMEM242, TMEM41B, TPTE, TPTE2, TRAF2, TRIM28, TRIM37, TRIM49C, TRIP12, TRIP13, TRIR, TRIT1, TRNAU1AP,
TSC2, TSLIG3C, TUBA3D, TUBD1, TUSC2, UBE2K, UBE2T, UBN1, UCHL5, UGP2, UMPS, UPF3A, UQCC2, USP1, USP14, USP17L5, USP18, UTP6, UXS1, VAC14, VPS37C, WASHC3, WDR48, WDR54, WDR83OS,
WDR88, WHAMM, XPR1, XRCC1, YAP1, ZBTB7A, ZC3H4, ZFR, ZIC2

Gene set: JHOS-4
